Organism: Gallus gallus
Source: Gene Ontology annotations
Aspect: biological process
Evidence codes: IBA biological aspect of ancestor; IEA electronic annotation

Genes annotated directly (2):
- SLC13A5 (solute carrier family 13 member 5): involved in, IBA; IEA
- SLC25A10 (solute carrier family 25 member 10): involved in, IBA

GO term: oxaloacetate transport
The directed movement of oxaloacetate, the anion of oxobutanedioic acid, into, out of or within a cell, or between cells, by means of some agent such as a transporter or pore.
Identifier: GO:0015729
Parent terms: is a C4-dicarboxylate transport
Child terms with annotated genes: oxaloacetate(2-) transmembrane transport (1)
